Set: atrioventricular valve morphogenesis
Species: Homo sapiens
Database: Harmonizome dataset GO Biological Process Annotations 2023
Description: The process in which the structure of the atrioventricular valve is generated and organized. (Gene Ontology, GO_0003181)
Link: http://amigo.geneontology.org/amigo/term/GO_0003181
Set type: biological process
Association: gene-biological process associations from curated gene annotations
Measurement: association by literature curation

Genes (20):
SLIT1, ZFPM1, SMAD4, TGFB2, OLFM1, HEY1, EFNA1, BMPR1A, HEY2, BMPR2, SMAD6, BMP2, ACVR1, NOTCH1, MDM4, TGFBR2, AXIN2, GATA4, HEYL, SOX4
